Organism: Canis lupus familiaris
Source: Gene Ontology annotations
Aspect: molecular function
Further genes annotated only to more specific terms: 1524
Evidence codes: IEA electronic annotation

Genes annotated directly: enables, IEA (588):
A0A8I3MAX1, A0A8I3MCM3, A0A8I3MH18, A0A8I3MLK3, A0A8I3MM17, A0A8I3MNZ0, A0A8I3MQV0, A0A8I3MQY8, A0A8I3MRN0, A0A8I3MRU3, A0A8I3MXU3, A0A8I3N1C2, A0A8I3N1F7, A0A8I3N1G2, A0A8I3N826, A0A8I3NA25, A0A8I3NAD0, A0A8I3NC32, A0A8I3ND54, A0A8I3NHW4, A0A8I3NIK5, A0A8I3NQC2, A0A8I3NR59, A0A8I3NV24, A0A8I3NWX3,
A0A8I3NYA5, A0A8I3P5K7, A0A8I3P9X6, A0A8I3PCD0, A0A8I3PCM6, A0A8I3PE16, A0A8I3PE82, A0A8I3PEE9, A0A8I3PGY0, A0A8I3PKK5, A0A8I3PM04, A0A8I3PN30, A0A8I3PND9, A0A8I3PNN9, A0A8I3PT40, A0A8I3PU77, A0A8I3PUD8, A0A8I3Q0V8, A0A8I3Q597, A0A8I3Q9P7, A0A8I3QGQ6, A0A8I3QJ55, A0A8I3QJH4, A0A8I3QNW7, A0A8I3QY77,
A0A8I3QZC7, A0A8I3RP06, A0A8I3RRJ0, A0A8I3RSZ0, A0A8I3RTI6, A0A8I3RTS3, A0A8I3RVL9, A0A8I3RX35, A0A8I3RXJ6, A0A8I3RXR6, A0A8I3RYJ4, A0A8I3S056, A0A8I3S269, A0A8I3S3Z8, A0A8I3S5F9, A0A8I3S9J4, A0A8I3SCQ1, AAK1, AANAT, ABL1, ABL2, ACVR1, ACVR1B, ACVR1C, ACVR2A,
ACVR2B, ACVRL1, ADPGK, AGK, AKT1, AKT2, AKT3, ALAS1, ALAS2, ANKK1, ARAF, ASPNAT, ATAT1, ATM, ATR, AURKB, AURKC, AXL, BCKDK, BHMT, BHMT2, BMP2K, BMPR1A, BMPR1B, BMX,
BRAF, BRSK1, BRSK2, BTK, BUB1, CAMK1, CAMK1D, CAMK1G, CAMK2A, CAMK2B, CAMK2D, CAMK2G, CAMK4, CAMKK1, CAMKK2, CARD14, CASK, CDC42BPA, CDC42BPB, CDC42BPG, CDC7, CDK1, CDK10, CDK11, CDK12,
CDK13, CDK14, CDK15, CDK17, CDK18, CDK19, CDK2, CDK3, CDK4, CDK5, CDK5RAP1, CDK6, CDK7, CDK8, CDK9, CDKAL1, CDKL1, CDKL2, CDKL3, CDKL4, CDKL5, CERK, CERKL, CHEK1, CHEK2,
CHUK, CILK1, CIT, CLK1, CLK2, CLK3, CLK4, COASY, COQ2, CSF1R, CSK, CSNK1A1, CSNK1D, CSNK1G1, CSNK1G2, CSNK1G3, CSNK2A1, CSNK2A2, DAPK1, DAPK2, DAPK3, DCAKD, DCLK1, DCLK2, DDR1,
DDR2, DGKA, DGKB, DGKD, DGKE, DGKG, DGKH, DGKI, DGKK, DGKQ, DGKZ, DLG2, DLG3, DLG4, DLG5, DMPK, DOT1L, DSTYK, DYRK1A, DYRK1B, DYRK2, DYRK3, DYRK4, EGFR, EIF2AK1,
EIF2AK2, EIF2AK3, ELP3, EPHA1, EPHA2, EPHA3, EPHA4, EPHA5, EPHA7, EPHA8, EPHB1, EPHB2, EPHB3, EPHB4, ERBB2, ERBB4, ERN1, ERN2, FASN, FER, FES, FGFR1, FGFR2, FGFR3, FGFR4,
FGR, FLT1, FLT3, FLT4, FRK, FTCD, FYN, GAK, GCAT, GMPPA, GMPPB, GNPNAT1, GRK1, GRK2, GRK3, GRK4, GRK6, GRK7, GSK3A, GSK3B, GUK1, HCK, HIPK1, HIPK2, HIPK3,
HIPK4, HUNK, IGF1R, IKBKB, INSR, INSRR, IRAK1, ITK, JAK1, JAK2, JAK3, KALRN, KAT14, KAT2A, KAT2B, KDR, KSR1, KSR2, LATS1, LATS2, LCK, LMTK1, LMTK2, LMTK3, LOC100684434,
LOC119865729, LOC119867156, LOC119881670, LOC120285835, LOC483087, LRGUK, LRRK2, LYN, MAGI1, MAGI3, MAK, MAP2K1, MAP2K2, MAP2K3, MAP2K4, MAP2K5, MAP2K6, MAP2K7, MAP3K1, MAP3K10, MAP3K11, MAP3K12, MAP3K13, MAP3K14, MAP3K15,
MAP3K19, MAP3K20, MAP3K21, MAP3K4, MAP3K5, MAP3K6, MAP3K7, MAP3K8, MAP4K4, MAPK1, MAPK10, MAPK3, MAPK4, MAPK6, MAPK7, MAPK8, MAPK9, MAPKAPK2, MAPKAPK3, MAPKAPK5, MARK1, MARK2, MARK3, MARK4, MAST1,
MAST2, MAST3, MAST4, MASTL, MATK, MCAT, MELK, MERTK, MET, METTL5, MINK1, MKNK1, MKNK2, MOK, MOS, MPP1, MPP2, MPP3, MPP4, MPP7, MST1R, MTOR, MTR, MUSK, MYLK,
MYLK2, MYLK3, MYLK4, MYO3B, NAA11, NAA20, NAA30, NAA40, NAA50, NAA60, NAGS, NAT10, NAT14, NAT8, NATD1, NEK1, NEK10, NEK11, NEK2, NEK4, NEK6, NEK7, NEK8, NEK9, NIM1K,
NTRK1, NTRK2, NTRK3, NUAK1, NUAK2, PAK1, PAK2, PALS1, PALS2, PARP1, PARP11, PARP12, PARP14, PARP15, PARP16, PARP2, PARP3, PARP4, PARP6, PARP8, PARP9, PASK, PBK, PDGFRA, PDGFRB,
PDIK1L, PDK1, PDK2, PDK3, PDK4, PDPK1, PHKG1, PHKG2, PI4K2A, PI4K2B, PI4KA, PI4KB, PIGN, PIK3C2A, PIK3C2B, PIK3C2G, PIK3C3, PIK3CA, PIK3CB, PIK3CD, PIK3CG, PIK3R4, PIKFYVE, PIM2, PIM3,
PINK1, PIP4K2A, PIP4K2B, PIP4K2C, PIP5K1A, PIP5K1B, PIP5K1C, PIP5KL1, PKMYT1, PKN1, PKN2, PKN3, PLK1, PLK2, PLK3, PLK4, PNCK, PRAG1, PRKAA1, PRKAA2, PRKACA, PRKACB, PRKCA, PRKCB, PRKCD,
PRKCE, PRKCG, PRKCH, PRKCI, PRKCQ, PRKCZ, PRKD1, PRKD2, PRKD3, PRKDC, PRKG1, PRKG2, PRKX, PRP4K, PSKH1, PSKH2, PTAR1, PTK2, PTK2B, PTK7, RABGGTA, RAF1, RENBP, RET, RIPK1,
RIPK2, RIPK3, RIPK4, ROCK1, ROCK2, ROR1, ROR2, ROS1, RPS6KA1, RPS6KA2, RPS6KA3, RPS6KA5, RPS6KA6, RPS6KB1, RPS6KB2, RYK, SAT1, SATL1, SBK1, SBK2, SEPSECS, SETD7, SETDB1, SGK1, SGK2,
SGK3, SIK1, SIK3, SLK, SMG1, SMS, SMYD3, SNRK, SPEG, SPHK1, SPHK2, SPTLC2, SPTLC3, SRC, SRM, SRMS, SRPK1, SRPK2, SRPK3, ST6GALNAC1, ST6GALNAC2, STK10, STK11, STK16, STK17A,
STK17B, STK32A, STK32B, STK32C, STK33, STK36, STK38, STK38L, STK40, STYK1, SUV39H1, SUV39H2, SYK, TAOK1, TAOK2, TAOK3, TEC, TEK, TERT, TESK1, TESK2, TGFBR1, TGFBR2, TIE1, TIPARP,
TJP1, TJP2, TJP3, TKFC, TLK1, TLK2, TNIK, TNK1, TNK2, TNKS, TNKS2, TP53RK, TRMU, TRPT1, TRRAP, TSR3, TSSK1, TSSK2, TSSK5, TSSK6, TTK, TTN, TXK, TYK2, TYRO3,
ULK1, ULK2, ULK3, VRK1, VRK2, WEE1, WEE2, WNK1, WNK2, WNK4, YES1, ZAP70, ZC3HAV1

GO term: transferase activity
Catalysis of the transfer of a group, e.g. a methyl group, glycosyl group, acyl group, phosphorus-containing, or other groups, from one compound (generally regarded as the donor) to another compound (generally regarded as the acceptor). Transferase is the systematic name for any enzyme of EC class 2.
Identifier: GO:0016740
Parent terms: is a catalytic activity
Child terms with annotated genes: transferase activity, transferring one-carbon groups (191); transketolase or transaldolase activity (4); acyltransferase activity (639); glycosyltransferase activity (245); transferase activity, transferring alkyl or aryl (other than methyl) groups (67); transferase activity, transferring nitrogenous groups (24); transferase activity, transferring phosphorus-containing groups (891); transferase activity, transferring sulphur-containing groups (63); selenotransferase activity (1); molybdopterin molybdotransferase activity (1); microtubule plus end polymerase activity (1); tRNA 5-taurinomethyluridine synthase activity (1)
